Organism: Homo sapiens
Source: Rat Genome Database disease ontology annotations
Evidence codes: EXP inferred from experiment

Genes annotated directly (1):
- CNR2 (cannabinoid receptor 2): EXP from CTD PMID:34537380

Disease: Anterior Cruciate Ligament Injuries
Sprain or tear injuries to the ANTERIOR CRUCIATE LIGAMENT of the knee.
Identifier: DOID:9000920
Synonyms: ACL Injuries; ACL Injury; ACL Tear; ACL Tears; Anterior Cruciate Ligament Injury; Anterior Cruciate Ligament Tear
Parent terms: is a Knee Injuries
